Gene list: GOBP_PROGESTERONE_METABOLIC_PROCESS
Species: Mus musculus
Database: MSigDB 2026.2.Mm, GO biological process
Description: progesterone metabolic process
Exact source: GO:0042448

Members (17):
- Afp (alpha fetoprotein)
- Akr1c13 (aldo-keto reductase family 1, member C13)
- Akr1c18 (aldo-keto reductase family 1, member C18)
- Akr1c19 (aldo-keto reductase family 1, member C19)
- Akr1c21 (aldo-keto reductase family 1, member C21)
- Akr1c6 (aldo-keto reductase family 1, member C6)
- Cyp17a1 (cytochrome P450, family 17, subfamily a, polypeptide 1)
- Cyp21a1 (cytochrome P450, family 21, subfamily a, polypeptide 1)
- Cyp46a1 (cytochrome P450, family 46, subfamily a, polypeptide 1)
- Dgkq (diacylglycerol kinase, theta)
- Dhrs9 (dehydrogenase/reductase 9)
- Egr1 (early growth response 1)
- Ppargc1a (peroxisome proliferative activated receptor, gamma, coactivator 1 alpha)
- Scp2 (sterol carrier protein 2, liver)
- Srd5a1 (steroid 5 alpha-reductase 1)
- Stard3 (StAR related lipid transfer domain containing 3)
- Stat5b (signal transducer and activator of transcription 5B)
